Bitis arietans: curated Gene Ontology annotations
Source: UniProt-GOA
Evidence codes: EXP inferred from experiment; IDA direct assay; IPI physical interaction

A2-type glycerophospholipase activity (molecular function, GO:0004623)
- P0DKT6 (Phospholipase A2 bitanarin): enables, EXP PMID:21333664

galactose binding (molecular function, GO:0005534)
- Q9PSN0 (C-type lectin PAL): enables, IDA PMID:10484740

lactose binding (molecular function, GO:0030395)
- Q9PSN0: enables, IDA PMID:10484740

rhamnose binding (molecular function, GO:0033296)
- Q9PSN0: enables, IDA PMID:10484740

serine-type endopeptidase activity (molecular function, GO:0004252)
- P0DRK3 (Snake venom serine protease Kn-Ba): enables, IDA PMID:30564275

toxin activity (molecular function, GO:0090729)
- P0DRK3: enables, IDA PMID:30564275
- Q9PSN0: enables, IDA in interaction with taxon 9986 PMID:10484740

calcium-dependent cell-cell adhesion (biological process, GO:0016339)
- Q9PSN0: involved in, IDA PMID:10484740

heterophilic cell-cell adhesion (biological process, GO:0007157)
- Q9PSN0: involved in, IDA PMID:10484740; involved in, IDA PMID:8593494

venom-mediated fibrinogenolysis (biological process, GO:0044485)
- P0DRK3: involved in, IDA PMID:30564275

venom-mediated perturbation of biological process (biological process, GO:0035738)
- Q9PSN0: involved in, IDA in interaction with taxon 9986 PMID:10484740

venom-mediated platelet aggregation (biological process, GO:0044478)
- Q9PSN0: involved in, IDA in interaction with taxon 9986 PMID:10484740

venom-mediated vasodilation by activation of bradykinin receptor signaling pathway (biological process, GO:0140162)
- P0DRK3: involved in, IDA PMID:30564275

extracellular region (cellular component, GO:0005576)
- P0DKT6: located in, EXP PMID:21333664
- Q9PRY9 (Snake venom serine proteinase): located in, EXP PMID:8274016
- P0DRK3: located in, IDA PMID:30564275
- P17497 (Disintegrin bitistatin): located in, EXP PMID:2600082
- Q9PSN0: located in, IDA PMID:10484740; located in, IDA PMID:8593494

protein-containing complex (cellular component, GO:0032991)
- Q9PSN0: part of, IPI with UniProtKB:Q9PSN0 PMID:10484740
